SETMAR (Homo sapiens): relations recorded in curated interaction databases

SETMAR interacts with APPBP2 (IntAct/BioGRID) [PMID 24981860]; CAPG (BioGRID) [PMID 33961781]; CHEK1 (BioGRID) [PMID 25024738]; CLEC16A (BioGRID) [PMID 36538041]; DOC2A (IntAct/BioGRID) [PMID 28514442]; ELOB (IntAct/BioGRID) [PMID 24981860]; ELOC (IntAct/BioGRID) [PMID 24981860]; H3-5 (IntAct/BioGRID) [PMID 23455924]; HSPA8 (IntAct/BioGRID) [PMID 28514442, 33961781]; IKZF3 (IntAct/BioGRID) [PMID 26186194, 28514442, 33961781]; LEO1 (IntAct/BioGRID) [PMID 26496610]; NEK4 (IntAct/BioGRID) [PMID 25798074]; PCBP1 (IntAct/BioGRID) [PMID 28514442]; PCBP2 (BioGRID) [PMID 33961781]; PCNA (BioGRID) [PMID 20457750]; PRPF19 (BioGRID) [PMID 18263876, 20416268]; RAD9A (BioGRID) [PMID 20457750]; SETX (IntAct/BioGRID) [PMID 28514442, 33961781]; TOP2A (BioGRID) [PMID 18790802, 19458360]; TRUB1 (BioGRID) [PMID 33961781]; VPS26C (IntAct) [PMID 35914814]; XRCC4 (BioGRID) [PMID 18773976]; YJU2 (IntAct/BioGRID) [PMID 18263876, 26186194, 28514442, 33961781].